Disease: Lymphatic Malformation 13
Species: Homo sapiens
Database: Rat Genome Database disease ontology annotations
Description: A disease characterized by the presence of nonimmune hydrops fetalis which often resolves with age. Caused by homozygous mutation in the THSD1 gene on chromosome 13q14.
Identifier: DOID:9008230
Synonyms: HYDROPS FETALIS, NONIMMUNE, WITH CARDIAC DEFECTS AND HEMANGIOMAS; LMPHM13
Parent terms: is a hereditary lymphedema; is a Hydrops Fetalis
Evidence codes: IAGP association of genotype and phenotype

Genes annotated directly (1):
- THSD1 (thrombospondin type 1 domain containing 1): IAGP from ClinVar; IAGP from OMIM; IAGP from ClinVar PMID:25741868
